TRG-AS1 (TRG antisense RNA 1)
Homo sapiens, LncTarD

Positively regulated targets (1):
- SUZ12 (SUZ12 polycomb repressive complex 2 subunit): Glioblastoma, ceRNA(miR-877-5p), cell proliferation(+); PMID 31196742
